Organism: Homo sapiens
Source: miEAA, GO Annotations indirect mature

microRNAs (455):
hsa-miR-5688, hsa-miR-4524b-3p, hsa-miR-3162-5p, hsa-miR-6088, hsa-miR-548c-3p, hsa-miR-106a-3p, hsa-miR-4765, hsa-miR-4695-3p, hsa-miR-4783-5p, hsa-miR-6787-3p, hsa-miR-4729, hsa-miR-497-5p, hsa-miR-6738-5p, hsa-miR-3944-5p, hsa-miR-520d-3p, hsa-miR-4795-5p, hsa-let-7f-5p, hsa-miR-5581-5p, hsa-miR-6832-5p, hsa-miR-570-3p, hsa-miR-1304-3p, hsa-miR-1305, hsa-miR-4793-5p, hsa-miR-7107-3p, hsa-miR-944,
hsa-miR-507, hsa-miR-3179, hsa-miR-575, hsa-miR-302b-3p, hsa-miR-423-5p, hsa-miR-214-5p, hsa-miR-4777-5p, hsa-miR-19b-2-5p, hsa-miR-648, hsa-miR-1279, hsa-miR-6871-3p, hsa-let-7i-3p, hsa-miR-382-5p, hsa-miR-548ag, hsa-miR-299-5p, hsa-miR-4428, hsa-miR-19b-1-5p, hsa-miR-7-2-3p, hsa-miR-520g-5p, hsa-miR-1246, hsa-miR-567, hsa-miR-143-5p, hsa-miR-1185-5p, hsa-miR-6835-3p, hsa-miR-578,
hsa-miR-4253, hsa-miR-6834-5p, hsa-miR-548a-3p, hsa-miR-526a-5p, hsa-let-7c-3p, hsa-miR-6734-5p, hsa-miR-5692a, hsa-miR-6736-3p, hsa-miR-202-3p, hsa-miR-301b-3p, hsa-let-7i-5p, hsa-miR-3123, hsa-miR-628-5p, hsa-miR-4668-5p, hsa-miR-4510, hsa-miR-6831-5p, hsa-miR-124-3p, hsa-miR-5192, hsa-miR-4295, hsa-miR-340-5p, hsa-miR-4311, hsa-miR-4760-3p, hsa-miR-8055, hsa-miR-520c-3p, hsa-miR-4684-3p,
hsa-miR-4650-5p, hsa-miR-6071, hsa-miR-412-3p, hsa-miR-8062, hsa-miR-1227-3p, hsa-miR-4533, hsa-miR-1253, hsa-miR-5582-3p, hsa-miR-518f-5p, hsa-miR-4692, hsa-miR-548ai, hsa-miR-519c-5p, hsa-miR-3685, hsa-miR-4770, hsa-miR-302c-5p, hsa-miR-1827, hsa-miR-940, hsa-miR-495-3p, hsa-let-7g-3p, hsa-miR-6130, hsa-miR-5590-5p, hsa-miR-6777-3p, hsa-miR-664b-3p, hsa-miR-502-5p, hsa-miR-6079,
hsa-miR-122b-5p, hsa-miR-1261, hsa-miR-122b-3p, hsa-miR-4711-5p, hsa-miR-4699-3p, hsa-miR-4696, hsa-miR-1911-5p, hsa-miR-4304, hsa-miR-4527, hsa-miR-4697-5p, hsa-miR-4453, hsa-miR-1237-5p, hsa-miR-4465, hsa-miR-598-3p, hsa-miR-4802-3p, hsa-miR-548e-3p, hsa-miR-5197-3p, hsa-miR-6754-5p, hsa-miR-19a-3p, hsa-miR-519b-3p, hsa-miR-570-5p, hsa-miR-6077, hsa-miR-6790-3p, hsa-miR-6504-3p, hsa-miR-3665,
hsa-miR-6838-3p, hsa-miR-1258, hsa-miR-6825-3p, hsa-miR-122-5p, hsa-miR-323a-5p, hsa-miR-1226-3p, hsa-miR-4485-5p, hsa-miR-5590-3p, hsa-miR-29a-3p, hsa-miR-5700, hsa-miR-30a-5p, hsa-miR-539-5p, hsa-miR-519a-3p, hsa-miR-3622b-5p, hsa-miR-4270, hsa-miR-4530, hsa-miR-6841-3p, hsa-miR-3663-5p, hsa-miR-148b-3p, hsa-miR-522-5p, hsa-miR-5695, hsa-miR-6858-3p, hsa-miR-3184-5p, hsa-miR-32-5p, hsa-miR-4422,
hsa-miR-21-5p, hsa-miR-655-3p, hsa-miR-1208, hsa-miR-3942-5p, hsa-miR-411-5p, hsa-miR-4688, hsa-miR-4773, hsa-miR-34a-5p, hsa-miR-579-3p, hsa-miR-30c-5p, hsa-miR-3659, hsa-miR-21-3p, hsa-miR-363-3p, hsa-miR-5580-3p, hsa-miR-520a-3p, hsa-miR-6129, hsa-miR-5196-3p, hsa-miR-943, hsa-miR-1297, hsa-miR-6827-3p, hsa-miR-95-5p, hsa-miR-640, hsa-miR-5682, hsa-miR-29c-3p, hsa-miR-564,
hsa-let-7c-5p, hsa-miR-3927-3p, hsa-miR-3119, hsa-miR-1324, hsa-miR-1266-5p, hsa-miR-6828-3p, hsa-miR-432-3p, hsa-miR-4639-5p, hsa-miR-367-3p, hsa-miR-6760-3p, hsa-miR-30d-3p, hsa-miR-6133, hsa-miR-3616-5p, hsa-miR-621, hsa-miR-6792-5p, hsa-miR-378a-5p, hsa-miR-6761-3p, hsa-miR-490-5p, hsa-miR-6753-3p, hsa-miR-548f-5p, hsa-miR-3925-5p, hsa-miR-3666, hsa-miR-150-5p, hsa-miR-1236-5p, hsa-miR-5196-5p,
hsa-miR-373-3p, hsa-miR-6513-3p, hsa-miR-548ar-3p, hsa-miR-6743-5p, hsa-miR-10b-5p, hsa-miR-92a-3p, hsa-miR-450b-5p, hsa-miR-19a-5p, hsa-miR-4771, hsa-miR-1281, hsa-miR-7107-5p, hsa-miR-1245b-5p, hsa-miR-3188, hsa-miR-518d-5p, hsa-miR-4276, hsa-miR-449b-3p, hsa-miR-6846-5p, hsa-miR-3126-5p, hsa-miR-302d-3p, hsa-miR-19b-3p, hsa-miR-4306, hsa-miR-589-3p, hsa-miR-4441, hsa-miR-6882-5p, hsa-miR-4659b-3p,
hsa-miR-653-5p, hsa-miR-550b-2-5p, hsa-let-7g-5p, hsa-miR-8064, hsa-miR-3148, hsa-miR-3605-5p, hsa-miR-454-3p, hsa-miR-941, hsa-miR-372-3p, hsa-miR-335-5p, hsa-miR-4255, hsa-miR-4649-5p, hsa-miR-9500, hsa-miR-302c-3p, hsa-miR-890, hsa-miR-1276, hsa-miR-569, hsa-miR-4709-3p, hsa-miR-6862-5p, hsa-miR-3166, hsa-miR-26a-5p, hsa-miR-1304-5p, hsa-miR-302e, hsa-miR-6887-5p, hsa-miR-1972,
hsa-miR-548an, hsa-miR-4775, hsa-miR-30d-5p, hsa-miR-519a-5p, hsa-miR-7-1-3p, hsa-miR-892a, hsa-miR-573, hsa-miR-4497, hsa-miR-519b-5p, hsa-miR-891b, hsa-miR-5194, hsa-miR-3185, hsa-miR-7112-3p, hsa-miR-1909-3p, hsa-miR-4676-5p, hsa-miR-7851-3p, hsa-miR-6750-5p, hsa-miR-6733-3p, hsa-miR-583, hsa-miR-6822-5p, hsa-miR-6821-3p, hsa-miR-4514, hsa-miR-6127, hsa-miR-133a-3p, hsa-miR-2276-3p,
hsa-miR-1290, hsa-miR-369-3p, hsa-miR-6728-5p, hsa-miR-302a-3p, hsa-miR-6873-5p, hsa-let-7b-5p, hsa-miR-206, hsa-miR-510-5p, hsa-miR-1207-5p, hsa-miR-4432, hsa-miR-6823-5p, hsa-miR-664a-3p, hsa-miR-29b-3p, hsa-miR-548ba, hsa-miR-511-3p, hsa-miR-4644, hsa-miR-6811-3p, hsa-miR-576-3p, hsa-miR-6893-5p, hsa-miR-3662, hsa-miR-520b-3p, hsa-miR-6848-5p, hsa-miR-6722-3p, hsa-miR-562, hsa-miR-519c-3p,
hsa-miR-585-5p, hsa-miR-4703-5p, hsa-miR-619-3p, hsa-miR-4693-3p, hsa-miR-544a, hsa-miR-6795-5p, hsa-miR-6778-3p, hsa-miR-4302, hsa-miR-320a-3p, hsa-miR-143-3p, hsa-miR-3163, hsa-miR-26b-5p, hsa-miR-3136-5p, hsa-miR-493-3p, hsa-miR-3142, hsa-miR-382-3p, hsa-miR-625-5p, hsa-miR-580-5p, hsa-miR-5087, hsa-miR-24-3p, hsa-miR-613, hsa-miR-876-3p, hsa-miR-4733-3p, hsa-miR-1193, hsa-miR-654-5p,
hsa-miR-137-3p, hsa-miR-1185-1-3p, hsa-miR-4538, hsa-miR-3679-5p, hsa-miR-25-3p, hsa-miR-3175, hsa-miR-3680-3p, hsa-miR-4736, hsa-miR-4439, hsa-miR-4455, hsa-miR-1915-5p, hsa-miR-6831-3p, hsa-miR-3978, hsa-miR-99a-5p, hsa-miR-6807-5p, hsa-miR-595, hsa-miR-4280, hsa-miR-130a-3p, hsa-miR-3065-3p, hsa-miR-4488, hsa-miR-541-3p, hsa-miR-4747-5p, hsa-miR-6814-5p, hsa-miR-6514-3p, hsa-miR-4260,
hsa-miR-3616-3p, hsa-miR-139-5p, hsa-miR-4458, hsa-miR-375-3p, hsa-miR-1234-3p, hsa-miR-641, hsa-miR-557, hsa-miR-130b-3p, hsa-miR-523-5p, hsa-miR-4662a-3p, hsa-miR-877-5p, hsa-miR-30e-3p, hsa-miR-495-5p, hsa-miR-23a-3p, hsa-miR-5589-3p, hsa-miR-6124, hsa-miR-3174, hsa-miR-5696, hsa-miR-520e-3p, hsa-miR-4297, hsa-miR-4763-3p, hsa-miR-586, hsa-miR-5584-5p, hsa-miR-196a-5p, hsa-miR-145-3p,
hsa-miR-301a-3p, hsa-miR-6729-5p, hsa-miR-3202, hsa-miR-4279, hsa-miR-548x-5p, hsa-miR-548az-3p, hsa-let-7f-1-3p, hsa-miR-6772-5p, hsa-miR-30b-5p, hsa-miR-6721-5p, hsa-miR-129-5p, hsa-miR-155-3p, hsa-miR-6808-5p, hsa-miR-4742-3p, hsa-miR-4671-3p, hsa-miR-3617-5p, hsa-miR-6890-3p, hsa-miR-1468-3p, hsa-miR-6867-5p, hsa-miR-1914-3p, hsa-miR-98-5p, hsa-miR-5187-5p, hsa-miR-1252-3p, hsa-let-7a-2-3p, hsa-miR-1-3p,
hsa-miR-211-3p, hsa-miR-4518, hsa-miR-9-5p, hsa-miR-548g-5p, hsa-miR-876-5p, hsa-miR-873-5p, hsa-miR-6503-5p, hsa-miR-634, hsa-miR-27b-3p, hsa-miR-185-5p, hsa-miR-1273h-3p, hsa-miR-1976, hsa-let-7a-5p, hsa-miR-1185-2-3p, hsa-miR-142-5p, hsa-let-7e-5p, hsa-miR-494-3p, hsa-miR-4500, hsa-miR-4678, hsa-miR-590-3p, hsa-miR-518e-5p, hsa-miR-548f-3p, hsa-let-7d-5p, hsa-miR-196b-5p, hsa-miR-493-5p,
hsa-miR-6875-5p, hsa-miR-142-3p, hsa-miR-609, hsa-miR-3145-5p, hsa-miR-2681-5p, hsa-miR-340-3p, hsa-miR-486-3p, hsa-miR-30a-3p, hsa-miR-30e-5p, hsa-miR-29b-1-5p, hsa-miR-6765-5p, hsa-miR-6505-5p, hsa-miR-548aj-5p, hsa-miR-4698, hsa-miR-6847-3p, hsa-miR-520c-5p, hsa-miR-3167, hsa-miR-5697, hsa-miR-7856-5p, hsa-miR-4284, hsa-miR-4524a-3p, hsa-miR-297, hsa-miR-92b-3p, hsa-miR-548aw, hsa-miR-548g-3p,
hsa-miR-3613-3p, hsa-miR-1250-3p, hsa-miR-374c-5p, hsa-miR-7-5p, hsa-miR-4659a-3p

microRNA set: sarcomere (GO:0030017)
